# increased circulating thyroid-stimulating hormone level

Organism: Mus musculus
Source: Mouse Genome Informatics, Mammalian Phenotype annotations of single-gene genotypes

greater amount in the blood of the hormone that stimulates the growth and function of the thyroid gland

Genes whose perturbation gives this phenotype (17):
- 4931414P19Rik (RIKEN cDNA 4931414P19 gene): 4931414P19Rik<em1Lych>/4931414P19Rik<em1Lych> PMID:28230092
- Dio2 (deiodinase, iodothyronine, type II): Dio2<tm1Vag>/Dio2<tm1Vag> PMID:11731615
- Dio3 (deiodinase, iodothyronine type III): Dio3<tm1Stg>/Dio3<tm1Stg> PMID:16410833
- Duox2 (dual oxidase 2): Duox2<thyd>/Duox2<thyd> PMID:17440044
- Foxe1 (forkhead box E1): Foxe1<tm1Rdl>/Foxe1<tm1Rdl> PMID:9697704
- Hoxa5 (homeobox A5): Hoxa5<tm1Rob>/Hoxa5<tm1Rob> PMID:12815622
- Ncoa1 (nuclear receptor coactivator 1): Ncoa1<tm1Bwo>/Ncoa1<tm1Bwo> PMID:10202153
- Nkx2-1 (NK2 homeobox 1): Nkx2-1<tm2Shk>/Nkx2-1<tm2Shk> PMID:16601074; Nkx2-1<tm1Shk>/Nkx2-1<+> PMID:11854318
- Pax8 (paired box 8): Pax8<tm1Pgr>/Pax8<+> PMID:9590297
- Slc26a7 (solute carrier family 26, member 7): Slc26a7<tm1Sole>/Slc26a7<tm1Sole> PMID:30333321
- Slc30a10 (solute carrier family 30, member 10): Slc30a10<tm1.1Sommu>/Slc30a10<tm1.1Sommu> PMID:28461334
- Slc5a5 (solute carrier family 5 (sodium iodide symporter), member 5): Slc5a5<tm1d(KOMP)Wtsi>/Slc5a5<tm1d(KOMP)Wtsi> PMID:28706256
- Tg (thyroglobulin): Tg<cog>/Tg<cog> PMID:3803305
- Thra (thyroid hormone receptor alpha): Thra<tm1Brnt>/Thra<+> PMID:12869545; Thra<tm1Syc>/Thra<+> PMID:11734632
- Thrb (thyroid hormone receptor beta): Thrb<tm2Df>/Thrb<tm2Df> PMID:11138006; Thrb<tm3Few>/Thrb<tm3Few> PMID:12925699; Thrb<tm4Few>/Thrb<tm4Few> PMID:12925699; 8 more
- Tpo (thyroid peroxidase): Tpo<R479C>/Tpo<R479C> PMID:16762971
- Tshr (thyroid stimulating hormone receptor): Tshr<tm1Rmar>/Tshr<tm1Rmar> PMID:12432094; Tshr<hyt>/Tshr<hyt> PMID:7209519

Identifier: MP:0005122
Parent terms: is a increased circulating pituitary hormone level; is a increased thyroid-stimulating hormone level
